# PACLITAXEL-INDUCED NEUROPATHY

Organism: Homo sapiens
Source: Enrichr library GWAS Catalog 2025
Set type: genes mapped to variants associated with a trait
Resource: https://www.ebi.ac.uk/gwas

Genes (12):
TENT4A, CD9, PISD, EPHA4, PSD3, ACTL7B, TRIO, NAT2, LIMK2, DGKB, PLA2G3, DPH6
